# maturity-onset diabetes of the young type 10

Organism: Xenopus laevis
Source: Alliance of Genome Resources disease annotations
Evidence codes: IEA electronic annotation

A maturity-onset diabetes of the young that has material basis in heterozygous mutation in the INS gene on chromosome 11p15.5.

Associated genes (2):
- ins.L (insulin L homeolog): implicated via orthology, IEA based on INS (Hsa)
- ins.S (insulin S homeolog): implicated via orthology, IEA based on INS (Hsa)

Identifier: DOID:0111108
Synonyms: MODY10
Parent terms: is a maturity-onset diabetes of the young
